# Progressive night blindness

Organism: Homo sapiens
Source: DisGeNET, all sources
Class: Finding

Score 0.1 to 0.3 (87):
ABCA4, AHR, ARL3, BBS2, CA4, CNGB1, CNGA1, CRX, GUCA1B, GUCY2D, IDH3A, IDH3B, IMPDH1, MAK, NEK2, NRL, OAT, PDE6A, PDE6G, PDE6B, PEX1, POU3F4, RBP3, RDH5, PRPH2,
RGR, RHO, RLBP1, ROM1, RP9, RP1, RP2, RPGR, RPE65, SAG, TUB, TULP1, USH2A, CLRN1, BEST1, IFT88, OFD1, PROM1, PRPF4, PRPF3, LRAT, IFT140, DHX38, NR2E3, TOPORS,
MERTK, PRPF8, SNRNP200, ARHGEF18, CRB1, ARL2BP, PRPF6, FSCN2, PRPF31, IFT172, SCAPER, IMPG2, AHI1, POMGNT1, SPATA7, KIZ, KLHL7, KIAA1549, SLC7A14, AGBL5, SEMA4A, ZNF408, DHDDS, ARL6, FAM161A,
CDHR1, REEP6, TTC8, ZNF513, HGSNAT, RDH12, CFAP418, CYP4V2, EYS, CERKL, PCARE, PRCD

UMLS: C4024818
